Organism: Drosophila melanogaster
Source: Gene Ontology annotations
Aspect: biological process
Evidence codes: ISS sequence or structural similarity

Genes annotated directly (2):
- Mics1 (Mitochondrial morphology and cristae structure 1): involved in, ISS
- CG2076 (uncharacterized protein): involved in, ISS

GO term: negative regulation of release of cytochrome c from mitochondria
Any process that decreases the rate, frequency or extent of release of cytochrome c from mitochondria, the process in which cytochrome c is enabled to move from the mitochondrial intermembrane space into the cytosol, which is an early step in apoptosis and leads to caspase activation.
Identifier: GO:0090201
Parent terms: is a negative regulation of organelle organization; is a regulation of release of cytochrome c from mitochondria; is a negative regulation of apoptotic signaling pathway
Regulates: negatively regulates release of cytochrome c from mitochondria
